Organism: Rattus norvegicus
Source: Gene Ontology annotations
Aspect: cellular component
Evidence codes: IEA electronic annotation; ISO sequence orthology

Genes annotated directly (1):
- Mpc2: part of, IEA; ISO

GO term: mitochondrial pyruvate carrier complex
An inner mitochondrial protein carrier capable of transporting pyruvate into the mitochondrion.
Identifier: GO:7770001
Parent terms: is a inner mitochondrial membrane protein complex; is a transmembrane transporter complex
